# Nonanoyl-CoA

Organism: Homo sapiens
Source: Harmonizome dataset HMDB Metabolites of Enzymes
Set type: metabolite
Association: protein-metabolite associations by manual literature curation
Measurement: association by literature curation

A medium-chain fatty acyl-CoA that results from the formal condensation of the thiol group of coenzyme A with the carboxy group of nonanoic acid. (Chemical Entities of Biological Interest Ontology, CHEBI_27770)

Genes (101):
AASDH, ACAA1, ACAA2, ACAD10, ACAD11, ACAD8, ACAD9, ACADL, ACADM, ACADS, ACADSB, ACADVL, ACBD3, ACBD4, ACBD5, ACBD6, ACBD7, ACOT1, ACOT11, ACOT2, ACOT4, ACOT7, ACOT8, ACOT9, ACOX1,
ACOX2, ACOX3, ACOXL, ACSBG1, ACSBG2, ACSF2, ACSF3, ACSL1, ACSL3, ACSL4, ACSL5, ACSL6, ACSM1, ACSM2A, ACSM2B, ACSM3, ACSM4, ACSM5, ACSM6, AGPAT1, AGPAT2, AGPAT3, AGPAT4, AGPAT5, ALDH6A1,
AWAT1, AWAT2, BAAT, BCKDHA, BCKDHB, BRD1, DBI, DBT, DGAT1, DGAT2, DGAT2L6, ECI2, FABP2, FABP3, FAR1, FAR2, GCDH, GLYAT, GLYATL1, GLYATL2, GNPAT, GPAM, GPAT2, GPAT3, GPAT4,
HADHA, HADHB, IVD, LCLAT1, LIPC, LPCAT1, LPCAT3, LPCAT4, MECR, MOGAT1, MOGAT2, MOGAT3, NUDT7, PECR, PPARA, PPARD, PPARG, SCD, SLC27A1, SLC27A2, SLC27A3, SLC27A4, SLC27A5, SOAT1, SOAT2,
TRMO

Link: http://www.hmdb.ca/metabolites/HMDB13028
